polycystic kidney disease 6
Homo sapiens, Rat Genome Database disease ontology annotations

An autosomal dominant polycystic kidney disease characterized by the development of multiple small renal cysts and progression to renal insufficiency or end-stage renal disease (ESRD) most often after the sixth decade that has material basis in heterozygous mutation in the DNAJB11 gene on chromosome 3q27.

Identifier: DOID:0060951
Synonyms: DNAJB11-RELATED CONDITION; PKD6; Polycystic Kidney Disease 6 with or without Polycystic Liver Disease
Parent terms: is a autosomal dominant polycystic kidney disease
Evidence codes: IAGP association of genotype and phenotype

Genes annotated directly (1):
- DNAJB11 (DnaJ heat shock protein family (Hsp40) member B11): IAGP from ClinVar; IAGP from OMIM; IAGP from ClinVar PMID:25741868; 1 more
